ATOH7 (atonal bHLH transcription factor 7)
Homo sapiens, ChEA3 tissue library, liver

Content: genes co-expressed with the factor in samples of this tissue

Co-expressed genes (300):
VXN, AC132008.1, CHRD, CH507-9B2.9, CRYBB3, MYH3, NSG2, TRPV1, DRD1, LCN12, MST1P2, SLC6A16, METTL25B, AMY2B, CA5A, CTB-96E2.2, ABCC6P1, MST1L, RP11-718B12.1, CRYBB2, CDK3, LRIT3, LETMD1, CCS, SHC2,
AGAP6, RPL9P29, RP11-274B21.3, CT45A11P, NEIL1, AL513523.1, AL513523.2, ZBTB48, PLA2G4B, RP11-49C9.2, OXER1, ACCS, ADHFE1, MAGOH2P, CPSF7, FAM229A, MLXIPL, COQ6, PLIN5, BANF1P2, IGHMBP2, GOLGA8J, PNPLA7, SKP1P1, LRRC71,
NAXD, RP11-598O8.1, LRRC39, SPSB3, KRTAP5-3, USP50, SLC6A13, TMEM178A, PJVK, NR1H3, SHLD2P1, ECHDC2, RP1-159A19.3, PLAC8L1, ZNF18, RPL39P18, GRB14, CTD-2651B20.4, SEC31B, RP5-966M1.6, RWDD3, PAN2, GTF2IRD2B, OR5G5P, KRTAP5-9,
DHRS4L2, ADAMTS13, CAPZA3, RHBG, CCL7, GSDMB, CTD-2550O8.7, ANKRD24, RP1-241P17.7, ZNF788P, RP11-467L13.4, SPG7, HMGN2P15, AGAP9, PROZ, RP11-87C12.2, ANKRD23, RP11-697E2.10, SRSF4, CHRNA4, RP4-635E18.9, ERMARD, PILRB, CDK10, RP11-231C14.4,
LUC7L, AC004985.12, RP11-697E2.9, AOX3P, CSAD, STPG3, ABCG5, AC008810.1, AL135745.1, NPC1L1, NHERF2, CHAD, BGLAP, ARMH1, FTCD, POU6F1, DXO, CALML6, SELENOO, HPN, RP11-578F21.6, UBQLNL, CYP2C59P, URGCP, GPT,
MAN2C1, WDR59, UBAP1L, CTC-431G16.3, LRP5L, HMGB3P24, RP11-740C1.2, CDNF, RP11-467H10.1, OR5G3, SEPTIN14P21, TRGV11, AC068533.7, KRTAP10-8, VTI1BP3, RP11-460I13.6, GOLGA6L10, C3P1, MUM1, WHR1, CEMP1, GCGR, RAPSN, SAT2, HGFAC,
NPIPB15, RP11-517P14.7, NR2C1, CYP4F12, RPL12P27, RP11-753C18.8, MTMR9LP, ACOX2, GOLGA6L4, CXorf65, CDK5RAP3, RP11-283C24.2, CHKA, TTLL2, SNX29P2, CH17-39B16.2, APTX, MSRB1P1, TDRD10, ASGR2, GNPTG, RANP4, GTF2IRD2, RP11-64K12.1, CENATAC,
CCM2, HAPLN4, RP11-101E5.7, PRSS53, MS4A14, SH3BGR, SLC25A27, PRKACA, AGER, AC068134.10, RP11-195E2.1, MKS1, COQ10A, COX6CP7, RPS3AP1, CCDC17, PDE4DIPP1, IGIP, TMEM198B, ARFGAP2, RRH, NECAB2, RP11-326A19.5, CLDN22, RP11-461O14.3,
MTND4P35, RP11-162O14.1, RP11-162O14.2, MTCO1P3, RP11-419C5.2, ZSCAN5DP, ACY3, ACADVL, BDH1, INSRR, CYP2C60P, PARP3, HDAC6, CD1D, GARIN1A, PALM3, GULOP, PFKFB1, ACBD4, BDH2, AFMID, RP11-34P13.15, SLC17A1, SIK1, RP1-181J22.1,
RP11-1100L3.4, FXYD1, RP11-710M11.1, RP11-476M19.1, NPIPA7, RBM6, MTATP8P1, ZNF833P, LRRC75B, RP11-404F10.6, OR7E87P, AC093838.4, USP32P1, GOLGA8S, SS18L1, MTARC2, CH507-9B2.3, D2HGDH, NSUN5P2, RP11-109N23.6, SLC17A3, RP11-261C10.7, AOPEP, LY6G5B, ABCC6,
RP11-776A13.2, ZNF212, NAGS, PHYHD1, RXRB, RP11-274B21.4, RPL12P40, GLYCTK, MTERF2, RPL39P3, TAF6L, CTD-3162L10.5, GSTA7P, KAT2A, CORT, PRR22, HSPB1P1, F12, TBC1D3G, AGBL2, RBMXP2, MATCAP1, CCNB1IP1, ATXN7L2, RP5-854E16.2,
FAHD2A, CCDC73, MREG, RP4-771M4.2, ADGRG5, DCAF12L2, OGDHL, TDRD6, NPM1P25, DHRS1, DECR2, SLC45A2, TMT1A, SLC28A1, CTSLP1, FAAHP1, SCNN1D, CRYGS, CTD-2248H3.1, CIMAP1C, IL27, TSSK3, ASGR1, GTF2IP20, UNC5D
